# Inflammation

Organism: Homo sapiens
Source: miEAA, HMDD precursor

microRNAs (83):
hsa-mir-21 hsa-mir-149 hsa-let-7e hsa-let-7g hsa-mir-24-2 hsa-mir-92a-1 hsa-mir-1-2 hsa-mir-584 hsa-mir-150 hsa-mir-27b hsa-mir-424 hsa-mir-145 hsa-mir-33b hsa-mir-24-1 hsa-mir-193b hsa-mir-328 hsa-mir-4661 hsa-mir-133b hsa-let-7a-2 hsa-mir-455 hsa-mir-15b hsa-mir-744 hsa-mir-204 hsa-mir-1236 hsa-mir-182
hsa-mir-132 hsa-mir-203a hsa-mir-181a-2 hsa-mir-15a hsa-mir-33a hsa-mir-766 hsa-mir-19a hsa-mir-1-1 hsa-mir-29a hsa-mir-100 hsa-mir-34a hsa-mir-122 hsa-mir-126 hsa-mir-125a hsa-mir-223 hsa-mir-143 hsa-mir-449c hsa-mir-155 hsa-mir-199b hsa-mir-192 hsa-mir-20a hsa-mir-142 hsa-let-7d hsa-mir-25 hsa-mir-30b
hsa-mir-181b-1 hsa-mir-219a-2 hsa-mir-31 hsa-mir-19b-1 hsa-mir-130b hsa-let-7a-1 hsa-mir-93 hsa-mir-320a hsa-mir-212 hsa-mir-222 hsa-mir-221 hsa-mir-18a hsa-mir-98 hsa-mir-17 hsa-mir-148a hsa-mir-206 hsa-let-7b hsa-mir-146b hsa-mir-127 hsa-mir-147a hsa-mir-22 hsa-mir-183 hsa-let-7f-1 hsa-mir-1270 hsa-let-7f-2
hsa-let-7a-3 hsa-mir-210 hsa-mir-23b hsa-mir-708 hsa-mir-579 hsa-mir-146a hsa-let-7c hsa-let-7i
